G-quadruplex unwinding activity
Gallus gallus, Gene Ontology annotations

Unwinding G-quadruplex structures in nucleic acids. A G-quadruplex is a specialized structure formed in DNA/RNA when sequences rich in guanine (G) assemble into a unique four-stranded arrangement.

Identifier: GO:0160225
Synonyms: G-quadruplex resolving activity; G4 unwinding activity
Parent terms: is a catalytic activity, acting on a nucleic acid
Aspect: molecular function
Evidence codes: IEA electronic annotation

Genes annotated directly (2):
- DHX36 (DEAH-box helicase 36): enables, IEA
- DDX11 (DEAD/H-box helicase 11): enables, IEA
